Organism: Homo sapiens
Source: PTMsigDB
Category: kinase substrate sites from in vitro kinase-to-phosphosite screens

Substrates and sites (22):
- TIMM13 (translocase of inner mitochondrial membrane 13): S7
- PPP1R12A (protein phosphatase 1 regulatory subunit 12A): T637
- PLA2G4A (phospholipase A2 group IVA): S454
- CEP170 (centrosomal protein 170): S497
- BTF3 (basic transcription factor 3): S201
- NUCKS1 (nuclear casein kinase and cyclin dependent kinase substrate 1): S144
- GPN1 (GPN-loop GTPase 1): S338
- PTMA (prothymosin alpha): T8
- RPS3 (ribosomal protein S3): S35
- EIF3J (eukaryotic translation initiation factor 3 subunit J): S20
- ZRANB2 (zinc finger RANBP2-type containing 2): S310
- GAPVD1 (GTPase activating protein and VPS9 domains 1): S740
- HSP90AA1 (heat shock protein 90 alpha family class A member 1): S726
- NSUN2 (NOP2/Sun RNA methyltransferase 2): S689
- C1QBP (complement C1q binding protein): S201
- PRRC2C (proline rich coiled-coil 2C): S1248
- NOLC1 (nucleolar and coiled-body phosphoprotein 1): S638
- YBX1 (Y-box binding protein 1): S174
- H1-2 (H1.2 linker histone, cluster member): T4
- TPM4 (tropomyosin 4): T237; T241
- HTATSF1 (HIV-1 Tat specific factor 1): S600; S607
- SMARCA4 (SWI/SNF related BAF chromatin remodeling complex subunit ATPase 4): S699

Kinase: CSNK1A1.CK1A (casein kinase 1 alpha 1)
